Organism: Homo sapiens
Source: Harmonizome dataset HMDB Metabolites of Enzymes
Set type: metabolite
Association: protein-metabolite associations by manual literature curation
Measurement: association by literature curation

Genes (77):
- ABCB4 (ATP binding cassette subfamily B member 4)
- APOA5 (apolipoprotein A5)
- ARFGAP1 (ARF GTPase activating protein 1)
- ATP10A (ATPase phospholipid transporting 10A (putative))
- ATP10B (ATPase phospholipid transporting 10B (putative))
- ATP10D (ATPase phospholipid transporting 10D (putative))
- ATP11A (ATPase phospholipid transporting 11A)
- ATP11B (ATPase phospholipid transporting 11B (putative))
- ATP11C (ATPase phospholipid transporting 11C (ATP11C blood group))
- ATP8A1 (ATPase phospholipid transporting 8A1)
- ATP8A2 (ATPase phospholipid transporting 8A2)
- ATP8B1 (ATPase phospholipid transporting 8B1)
- ATP8B2 (ATPase phospholipid transporting 8B2)
- ATP8B3 (ATPase phospholipid transporting 8B3)
- ATP8B4 (ATPase phospholipid transporting 8B4 (putative))
- ATP9A (ATPase phospholipid transporting 9A)
- BDH1 (3-hydroxybutyrate dehydrogenase 1)
- CEPT1 (choline/ethanolamine phosphotransferase 1)
- CHKA (choline kinase alpha)
- CHPT1 (choline phosphotransferase 1)
- CLC (Charcot-Leyden crystal galectin)
- LCAT (lecithin-cholesterol acyltransferase)
- LPCAT1 (lysophosphatidylcholine acyltransferase 1)
- LPCAT2 (lysophosphatidylcholine acyltransferase 2)
- LPCAT3 (lysophosphatidylcholine acyltransferase 3)
- LRAT (lecithin retinol acyltransferase)
- LYPLA1 (lysophospholipase 1)
- LYPLA2 (lysophospholipase 2)
- MOGAT2 (monoacylglycerol O-acyltransferase 2)
- PCTP (phosphatidylcholine transfer protein)
- PCYT1A (phosphate cytidylyltransferase 1A, choline)
- PCYT1B (phosphate cytidylyltransferase 1B, choline)
- PEBP1 (phosphatidylethanolamine binding protein 1)
- PEBP4 (phosphatidylethanolamine binding protein 4)
- PEMT (phosphatidylethanolamine N-methyltransferase)
- PITPNA (phosphatidylinositol transfer protein alpha)
- PITPNB (phosphatidylinositol transfer protein beta)
- PITPNM1 (phosphatidylinositol transfer protein membrane associated 1)
- PITPNM2 (phosphatidylinositol transfer protein membrane associated 2)
- PITPNM3 (PITPNM family member 3)
- PLA2G10 (phospholipase A2 group X)
- PLA2G12A (phospholipase A2 group XIIA)
- PLA2G12B (phospholipase A2 group XIIB)
- PLA2G15 (phospholipase A2 group XV)
- PLA2G1B (phospholipase A2 group IB)
- PLA2G2A (phospholipase A2 group IIA)
- PLA2G2C (phospholipase A2 group IIC)
- PLA2G2D (phospholipase A2 group IID)
- PLA2G2E (phospholipase A2 group IIE)
- PLA2G2F (phospholipase A2 group IIF)
- PLA2G3 (phospholipase A2 group III)
- PLA2G4A (phospholipase A2 group IVA)
- PLA2G4B (phospholipase A2 group IVB)
- PLA2G4C (phospholipase A2 group IVC)
- PLA2G4D (phospholipase A2 group IVD)
- PLA2G4E (phospholipase A2 group IVE)
- PLA2G4F (phospholipase A2 group IVF)
- PLA2G5 (phospholipase A2 group V)
- PLA2G6 (phospholipase A2 group VI)
- PLB1 (phospholipase B1)
- PLCD3 (phospholipase C delta 3)
- PLD1 (phospholipase D1)
- PLD2 (phospholipase D2)
- PLD3 (phospholipase D family member 3)
- PLD4 (phospholipase D family member 4)
- PLD6 (phospholipase D family member 6)
- PLSCR1 (phospholipid scramblase 1)
- PLSCR2 (phospholipid scramblase 2)
- PLSCR3 (phospholipid scramblase 3)
- PLSCR4 (phospholipid scramblase 4)
- PLSCR5 (phospholipid scramblase family member 5)
- PLTP (phospholipid transfer protein)
- PNPLA6 (patatin like domain 6, lysophospholipase)
- PTDSS1 (phosphatidylserine synthase 1)
- SCGB1A1 (secretoglobin family 1A member 1)
- SGMS1 (sphingomyelin synthase 1)
- SGMS2 (sphingomyelin synthase 2)

Set: PC(18:3(6Z,9Z,12Z)/22:4(7Z,10Z,13Z,16Z))
Link: http://www.hmdb.ca/metabolites/HMDB08186
